# ZNF7 (zinc finger protein 7)

Organism: Homo sapiens
Source: ChEA3 tissue library, retina
Content: genes co-expressed with the factor in samples of this tissue

Co-expressed genes (300):
PAXIP1, ASCC1, PPHLN1, STAG3L2, TEX10, ZNF621, SLC22A20P, STAG3L3, GTF2IP13, ZBTB35, ZNF674, HCAR1, NBPF1, RBM28, MTERF1, ZBP1, MRPS5, ZNF716, RP11-308D16.2, TBC1D8, ACP7, CTC-479C5.12, RP11-381O7.3, NBPF3, MRNIP,
BMS1P4, NSUN4, UQCRHL, C5orf22, GNL2, GOLGA2P5, AP000347.2, SPDYE10, SPDYE16, ADGB, SYT15, LTO1, LLPH, RP11-124L9.2, SIGLEC15, RHEX, COA1, NBPF9, WDR3, KCTD9P5, CARINH, CFL1P1, HIBCH, GTF2IP20, AC063976.7,
SLC22A25, S100PBP, MITD1, NR6A1, CFLAR, PTGES3L, QTRT2, SPDYE2, HINFP, UBE3D, P2RX5-TAX1BP3, TIGD1, ZNF26, ACSBG1, SYTL1, METTL8, TSEN2, SNX18P3, CASP8, USP15, ORC2, ZCCHC8, RP11-390M11.1, POU5F2, DNM1P51,
NPIPB4, POC1B, F2RL3, DHODH, ADAT2, AKR7L, SLC35A3, SPDYE1, RPP14, SZT2, WDR12, SLC5A9, NEU3, ESYT3, SOD2, HLA-L, LIN28A, TMEM267, TLR2, INTS4, RP11-203I2.2, CCDC83, WDR97, GTF2H2, SH2D6,
TAF8, TPCN2, RP11-465B22.3, ATG10, ESR2, DBT, CMC2, SRD5A1, FAM231D, XRCC2, AGBL2, RP11-484L7.2, RP11-571F15.2, CEP43, HEMK1, PECR, CCDC150, CLEC2D, AL365202.1, ZNF891, RP11-453N18.1, RP11-646I6.3, FCHSD1, RAD51B, C15orf40,
AMD1P4, CRACR2A, RP11-849H4.2, RP11-10O17.1, ACTG1P9, ZNF445, SMIM8, SPDYE5, DUSP11, PGBD2, SFXN2, TFPI, TMPRSS12, CLLU1, AC002429.5, DELEC1, GK5, ASPA, CD38, TCEANC2, IZUMO1, GTF2IP12, AGO2, C4orf17, DZANK1,
PFN1P2, AC000367.1, RP11-52B19.10, B4GALNT2, MRRF, SLC22A11, CRLF3, IL12RB2, NUBPL, SNIP1, ZNF169, ZNF813, AL354822.1, COA7, LIPC, HSPBAP1, ASZ1, HYPK, WT1, GAPT, TFAP4, SMIM31, ELMOD3, RP11-169L17.3, MTO1,
EP400P1, NMNAT1, ODF2L, NPAP1, CYB5R5, PLG, AGO3, TLL2, ADGRE2, RP11-98J23.1, AC010287.1, GATAD1, TMEM40, SCART1, MED17, RASEF, MTCYBP14, SERPINA10, CENPL, SRGAP1, RP11-226E21.4, RNF115, SFT2D2, SLC52A1, ZKSCAN3,
POLR1HASP, FOXL2NB, LAT, CD6, FABP2, RP11-597D13.7, MARK2P8, CMSS1, CH17-472G23.2, NME6, SIDT1, CA1, ZNF37BP, GCSAML, GP6, POLR2J2, C3orf62, ADAM3A, AC024560.3, ADGRE1, LILRA2, P2RX4, SIRPB1, AC004076.7, TBC1D7,
VHL, PRDM14, ACSM6, CASP16P, RP11-613M10.9, ZNF442, PHAF1, RAD54L2, ART4, CCDC90B, C2orf92, ERVW-1, AKAP19, JRK, MPLKIP, TCF23, RP11-497H16.7, SLC35D4, BSND, FAM111B, METTL21A, CLEC3A, RP11-252A24.2, GABPB2, TTF2,
KLRG1, ZNF850, TRIM73, GBP6, SMIM12, VPS13B, NFX1, LRCH3, LCN15, TEX35, CSPG4P12, IL40, ZNF114, RASGRP4, INTU, REDIC1, KIAA0586, CYP3A5, PUS7L, CATSPERG, ZNF623, SRGAP2C, RP11-648O15.1, SPATA33, DNTTIP2,
CFAP20DC, RP11-508N22.9, TMEM236, PHACTR4, GPR83, VSTM1, MTBP, TPTE2P2, ZNF788P, EFCAB5, SLC25A34, SPRYD4, RAD51D, RP5-1198O20.5, MPV17L, NOL9, DNAJC10, ZNG1F, AC010980.2, TGM4, LY6G5B, RP11-551L14.4, NOX5, SH2D3A, NEDD4
